neuroectoderm
Danio rerio, ZFIN single-gene phenotypes, by affected structure or process

Identifier: ZFA:0001120
Synonyms: neural ectoderm; neurectoderm
Parent terms: is a anatomical entity; is a portion of tissue; part of ectoderm
Child terms with annotated genes: primary neuron (118)
Aspect: zebrafish anatomy

Genes whose perturbation gives this phenotype (46):
- aldh1a2 (aldehyde dehydrogenase 1 family, member A2): (decreased amount) WT + MO2-aldh1a2 ZDB-PUB-181127-71
- anh: (chromosome broken) anh<m767/m767> (AB) ZDB-PUB-970210-18; (apoptotic) anh<m767/m767> (AB) ZDB-PUB-970210-18
- apc (APC regulator of WNT signaling pathway): (anterior region decreased size) apc<hu745/hu745> ZDB-PUB-130211-12
- apcdd1l (APC down-regulated 1 like): (increased distribution) WT + MO1-apcdd1l + MO4-tp53 ZDB-PUB-200423-9
- araf (A-Raf proto-oncogene, serine/threonine kinase): (posterior region increased distribution) TU + MO1-araf + MO2-araf ZDB-PUB-150826-1; (anterior region increased distribution) TU + MO1-araf + MO2-araf ZDB-PUB-150826-1
- bmp2b (bone morphogenetic protein 2b): (wholly dorsalized) WT + MO2-bmp2b ZDB-PUB-140502-19
- bptf (bromodomain PHD finger transcription factor): (posterior region decreased size) TU + MO2-bptf + MO3-bptf ZDB-PUB-150605-3; (posterior region decreased distribution) TU + MO2-bptf + MO3-bptf ZDB-PUB-150605-3; (anterior region increased distribution) TU + MO2-bptf + MO3-bptf ZDB-PUB-150605-3; 1 more
- ccdc136b (coiled-coil domain containing 136b): (anterior region increased distribution) TU + MO1-ccdc136b ZDB-PUB-160802-6
- cdh2 (cadherin 2, type 1, N-cadherin (neuronal)): (malformed) cdh2<tb8/tb8> ZDB-PUB-070912-10; (malformed) cdh2<tm101/tm101> ZDB-PUB-070912-10
- cdx4 (caudal type homeobox 4): (anterior margin decreased distribution) cdx4<tv205c/tv205c> ZDB-PUB-150904-2; (anterior margin spatial pattern) cdx4<tv205c/tv205c> ZDB-PUB-150904-2
- cftr (CF transmembrane conductance regulator): (anterior region decreased distribution) cftr<scu102/scu102> (AB) ZDB-PUB-201020-34
- ctnnb2 (catenin, beta 2): (anterior region absent) ctnnb2<p1/p1> ZDB-PUB-170306-1; (posterior region absent) ctnnb2<p1/p1> ZDB-PUB-170306-1
- cyp26a1 (cytochrome P450 family 26 subfamily A member 1): (increased amount) WT + MO1-cyp26a1 ZDB-PUB-181127-71
- dharma (dharma): (morphology) dharma<m168/m168> (AB) ZDB-PUB-970210-14
- eaf1 (ELL associated factor 1): (anterior region decreased size) WT + MO1-eaf1 ZDB-PUB-130211-12; (anterior region decreased size) WT + MO3-eaf1 ZDB-PUB-130211-12
- eaf2 (ELL associated factor 2): (anterior region decreased size) WT + MO3-eaf2 ZDB-PUB-130211-12; (anterior region decreased size) WT + MO1-eaf2 ZDB-PUB-130211-12
- foxh1 (forkhead box H1): (morphology) foxh1<m768/m768> (AB) ZDB-PUB-970210-14
- gdf3 (growth differentiation factor 3): (absent) gdf3<zy52/zy52> (AB) ZDB-PUB-171117-6; (absent) gdf3<zy51/zy51> (AB) ZDB-PUB-171117-6
- gon4lb (gon-4 like b): (apoptotic) gon4lb<tu24/tu24> ZDB-PUB-970210-12
- guw: (chromosome broken) guw<m585/m585> (AB) ZDB-PUB-970210-18; (apoptotic) guw<m585/m585> (AB) ZDB-PUB-970210-18
- hwa (huluwa): (anterior region absent) hwa<tsu01sm> ZDB-PUB-181127-52
- jade2 (jade family PHD finger 2): (decreased distribution) TU + MO2-jade2 ZDB-PUB-170214-313
- kdm1a (lysine demethylase 1a): (increased distribution) TU + MO5-kdm1a ZDB-PUB-170214-313
- lurap1 (leucine rich adaptor protein 1): (centriole mislocalised) lurap1<sdu20/sdu20> ZDB-PUB-171109-4
- marcksb (myristoylated alanine-rich protein kinase C substrate b): (increased distribution) AB + MO1-marcksb ZDB-PUB-190924-12; (increased amount) AB + MO1-marcksb ZDB-PUB-190924-12
- max (myc associated factor X): (wholly dorsalized) WT + MO1-max ZDB-PUB-140502-19
- mcamb (melanoma cell adhesion molecule b): (spatial pattern) TU + MO3-mcamb ZDB-PUB-140210-36
- mgaa (MAX dimerization protein MGA a): (wholly dorsalized) WT + MO6-mgaa ZDB-PUB-140502-19
- myf5 (myogenic factor 5): (neural crest cell decreased amount) AB + MO3-myf5 + MO4-tp53 ZDB-PUB-130905-15; (neural crest cell decreased amount) AB + MO1-myf5 ZDB-PUB-130905-15
- nanog (nanog homeobox): (absent) nanog<ihb97/ihb97> ZDB-PUB-200724-27; (absent) nanog<ihb98/ihb98> ZDB-PUB-200724-27
- ndr2 (nodal-related 2): (morphology) ndr2<m122/m122> (AB) ZDB-PUB-970210-14
- net1 (neuroepithelial cell transforming 1): (dorsal region decreased amount) WT + MO1-net1 ZDB-PUB-161204-10; (dorsal region decreased distribution) WT + MO1-net1 ZDB-PUB-161204-10
- nin (ninein (GSK3B interacting protein)): (deformed) tg2229Tg + MO1-nin ZDB-PUB-120831-3
- nomo (nodal modulator): (decreased amount) nomo<zf3952/zf3952> ZDB-PUB-240123-5
- pcgf5a (polycomb group ring finger 5a): (decreased distribution) WT + MO1-pcgf5a ZDB-PUB-240327-8
- pou5f3 (POU domain, class 5, transcription factor 3): (increased size) pou5f3<hi349Tg/hi349Tg> ZDB-PUB-060616-57; (decreased amount) WT + MO1-pou5f3 ZDB-PUB-170618-6
- prr7 (proline rich 7 (synaptic)): (posterior region increased distribution) WT + MO1-prr7 ZDB-PUB-171019-21; (anterior region decreased distribution) WT + MO1-prr7 ZDB-PUB-171019-21
- smad1 (SMAD family member 1): (degenerate) WT + MO1-smad1 ZDB-PUB-070907-21
- smad4a (SMAD family member 4a): (wholly dorsalized) WT + MO1-smad4a ZDB-PUB-140502-19
- sox19b (SRY-box transcription factor 19b): (anterior region decreased distribution) WT + MO6-sox19b ZDB-PUB-191218-2; (decreased distribution) WT + MO6-sox19b ZDB-PUB-191218-2; (anterior region decreased distribution) WT + MO7-sox19b ZDB-PUB-191218-2; 1 more
- ssw: (anterior region apoptotic) ssw<m762/m762> (AB) ZDB-PUB-970210-18
- tbx16 (T-box transcription factor 16): (decreased amount) tbx16<b104/b104> ZDB-PUB-100929-5; (increased amount) tbx16<b104/b104> ZDB-PUB-100929-5
- tdgf1 (teratocarcinoma-derived growth factor 1): (morphology) tdgf1<tz257/tz257> ZDB-PUB-970210-12; (anterior region decreased amount) tdgf1<tz257/tz257> ZDB-PUB-150605-3; (posterior region decreased distribution) tdgf1<tz257/tz257> ZDB-PUB-150605-3; 1 more
- wnt11f2 (wnt 11, family member 2): (increased width) wnt11f2<tx226/tx226> ZDB-PUB-970210-16; (increased width) wnt11f2<tz216/tz216> ZDB-PUB-970210-16
- wnt8a (wingless-type MMTV integration site family, member 8a): (increased amount) wnt8a<nub20/nub20> (AB) ZDB-PUB-171207-2; (increased distribution) wnt8a<nub20/nub20> (AB) ZDB-PUB-171207-2; (spatial pattern) wnt8a<nub20/nub20> (AB) ZDB-PUB-171207-2; 3 more
- zdhhc13 (zDHHC palmitoyltransferase 13): (increased distribution) AB + MO2-zdhhc13 ZDB-PUB-140513-202; (increased distribution) AB + MO1-zdhhc13 ZDB-PUB-140513-202

Further genes annotated to more specific terms (117):
- col15a1b (collagen, type XV, alpha 1b)
- noto (notochord homeobox)
- spast (spastin)
- racgap1 (Rac GTPase activating protein 1)
- las1l (LAS1 like ribosome biogenesis factor)
- snx27b (sorting nexin 27b)
- tpcn2 (two pore segment channel 2)
- snap25a (synaptosome associated protein 25a)
- plxnb1b (plexin b1b)
- fignl1 (fidgetin like 1)
- snx27a (sorting nexin 27a)
- disc1 (DISC1 scaffold protein)
- met (MET proto-oncogene, receptor tyrosine kinase)
- hmgn1b (high mobility group nucleosome binding domain 1b)
- ncaldb (neurocalcin delta b)
- ccndx (cyclin Dx)
- myf6 (myogenic factor 6)
- zfyve27 (zinc finger, FYVE domain containing 27)
- vwa1 (von Willebrand factor A domain containing 1)
- nop56 (NOP56 ribonucleoprotein homolog)
- neurog1 (neurogenin 1)
- rnf213a (ring finger protein 213a)
- sema5a (sema domain, seven thrombospondin repeats (type 1 and type 1-like), transmembrane domain (TM) and short cytoplasmic domain, (semaphorin) 5A)
- kif15 (kinesin family member 15)
- mnx2b (motor neuron and pancreas homeobox 2b)
- tbc1d23 (TBC1 domain family, member 23)
- mfn2 (mitofusin 2)
- grna (granulin a)
- pcdh18b (protocadherin 18b)
- isl2a (ISL LIM homeobox 2a)
- tal1 (T-cell acute lymphocytic leukemia 1)
- l1camb (L1 cell adhesion molecule, paralog b)
- fus (FUS DNA/RNA binding protein)
- gata3 (GATA binding protein 3)
- scn8aa (sodium channel, voltage gated, type VIII, alpha subunit a)
- scrt2 (scratch family zinc finger 2)
- ppp1r12a (protein phosphatase 1, regulatory subunit 12A)
- nrxn2a (neurexin 2a)
- nkx6-2 (NK6 homeobox 2)
- pitpnaa (phosphatidylinositol transfer protein, alpha a)
- foxc1a (forkhead box C1a)
- hnrnpr (heterogeneous nuclear ribonucleoprotein R)
- serpine1 (serpin peptidase inhibitor, clade E (nexin, plasminogen activator inhibitor type 1), member 1)
- lpin1a (lipin 1a)
- notch1a (notch receptor 1a)
- tbx6 (T-box transcription factor 6)
- plod3 (procollagen-lysine, 2-oxoglutarate 5-dioxygenase 3)
- neo1a (neogenin 1a)
- thsd7aa (thrombospondin, type I, domain containing 7Aa)
- isl1a (ISL LIM homeobox 1a)
- atl1 (atlastin GTPase 1)
- usp48 (ubiquitin specific peptidase 48)
- slc1a2b (solute carrier family 1 member 2b)
- loxa (lysyl oxidase a)
- stim1a (stromal interaction molecule 1a)
- gan (gigaxonin)
- gmppb (GDP-mannose pyrophosphorylase B)
- lamc3 (laminin subunit gamma 3)
- asah1b (N-acylsphingosine amidohydrolase 1b)
- dre-mir-22a (microRNA 22a)
- col15a1a (collagen, type XV, alpha 1a)
- musk (muscle, skeletal, receptor tyrosine kinase)
- rgs4 (regulator of G protein signaling 4)
- gli2a (GLI family zinc finger 2a)
- inab (internexin neuronal intermediate filament protein, alpha b)
- mib1 (MIB E3 ubiquitin protein ligase 1)
- btbd6a (BTB domain containing 6a)
- prdm14 (PR domain containing 14)
- dctn1a (dynactin subunit 1a)
- dcc (DCC netrin 1 receptor)
- fbxo5 (F-box protein 5)
- gli1 (GLI family zinc finger 1)
- rest (RE1-silencing transcription factor)
- nrp1a (neuropilin 1a)
- ntn1a (netrin 1a)
- dpysl2b (dihydropyrimidinase like 2b)
- disp1 (dispatched RND transporter family member 1)
- wnt11 (wingless-type MMTV integration site family, member 11)
- chodl (chondrolectin)
- epb41l3a (erythrocyte membrane protein band 4.1 like 3a)
- igf1rb (insulin like growth factor 1b receptor)
- pgk1 (phosphoglycerate kinase 1)
- nckap1 (NCK-associated protein 1)
- rab11bb (RAB11B, member RAS oncogene family, b)
- scgn (secretagogin, EF-hand calcium binding protein)
- sema4c (sema domain, immunoglobulin domain (Ig), transmembrane domain (TM) and short cytoplasmic domain, (semaphorin) 4C)
- psenen (presenilin enhancer, gamma-secretase subunit)
- nexmifa (neurite extension and migration factor a)
- insm1a (INSM transcriptional repressor 1a)
- rapsn (receptor-associated protein of the synapse, 43kD)
- smo (smoothened, frizzled class receptor)
- mir206-2 (microRNA 206-2)
- igf1ra (insulin like growth factor 1a receptor)
- mgat1b (alpha-1,3-mannosyl-glycoprotein 2-beta-N-acetylglucosaminyltransferase b)
- mecp2 (methyl CpG binding protein 2)
- appb (amyloid beta precursor protein b)
- tardbpb (TAR DNA binding protein b)
- notum2 (notum pectinacetylesterase 2)
- stk11 (serine/threonine kinase 11)
- smn1 (survival of motor neuron 1, telomeric)
- nkx6-1 (NK6 homeobox 1)
- pnx (posterior neuron-specific homeobox)
- sdc4 (syndecan 4)
- sox2 (SRY-box transcription factor 2)
- chp1 (calcineurin like EF-hand protein 1)
- syn2b (synapsin IIb)
- kars1 (lysyl-tRNA synthetase 1)
- gars1 (glycyl-tRNA synthetase 1)
- pld1a (phospholipase D1a)
- plxna3 (plexin A3)
- sema6ca (sema domain, transmembrane domain (TM), and cytoplasmic domain, (semaphorin) 6Ca)
- epas1b (endothelial PAS domain protein 1b)
- agrn (agrin)
- fmr1 (fragile X messenger ribonucleoprotein 1)
- dnm1a (dynamin 1a)
- col19a1 (collagen, type XIX, alpha 1)
- tot
